# pH-gated chloride channel activity

Organism: Danio rerio
Source: Gene Ontology annotations
Aspect: molecular function
Evidence codes: IDA direct assay

A gated channel activity that enables the transmembrane transfer of a chloride ion by a channel that opens in response to a change in pH.

Genes annotated directly (1):
- pacc1 (proton activated chloride channel 1): enables, IDA PMID:31023925

Identifier: GO:0061797
Parent terms: is a chloride channel activity; is a ligand-gated monoatomic anion channel activity; is a pH-gated monoatomic ion channel activity
